Organism: Homo sapiens
Source: Harmonizome dataset CCLE Cell Line Gene Expression Profiles
Set type: cell line
Association: gene-cell line associations by differential expression of gene across cell lines
Measurement: gene expression by microarray

High expression (926):
CD27, LOC100128164, HLA-DPB1, PRDM10-DT, CCDC69, LOC286149, LOC100507330, ATP4A, BLK, PSMA8, DENND6B, TNFRSF13C, NEIL1, MGC15705, LOC100505564, S1PR2, MAST3, MAPK10, GMIP, GTF2E2, SH2B2, TBC1D1, INPP5J, ANKRD13A, ZNF581,
ZBTB14, CSNK2A2, CHMP7, GCHFR, CARD11, UBE2N, ABI3, TBC1D22A, LOC155060, DYM, BPESC1, CCDC25, ARGLU1-DT, NLRC3, LINC00487, MED26, GNG7, MAP4K1, DENND1C, CLVS1, MAP4K2, CAMP, ARHGAP33, SPATA12, FOLR2,
FAM53B, PARN, HCRTR1, HLA-DOB, LETMD1, H3C1, EFCAB12, MAPRE2, VNN2, LYRM4, PALD1, PPP1R12C, USP30, NXPH4, TMEM198B, LAMTOR4, VPREB3, LOC148696, TBC1D10B, SLC25A42, MKNK2, NDUFS7, GPR82, GPR18, INTS9,
EEF2, ZFAND4, IGBP1, WDTC1, RHOBTB2, NINJ2, ADORA2A, TBCC, ANKLE1, CCDC78, DBNL, TRAV36DV7, PEBP4, CD22, TICAM1, MYO9A, TRABD, ALOX5, VMA22, P2RY8, CCT8L2, CHAMP1, SMIM20, SLC25A27, UBAC2-AS1,
CCM2, SNX22, PTPN18, CHLSN, KRTAP2-4, POLR1D, CCDC85A, BCAS4, GEMIN7, TNKS, RUBCN, ZNF318, GGA2, ANGPTL6, QARS, NLRP4, H4C2, TLR9, GATD3, SMARCB1, MBD3, C9orf57, POU2F2, SMARCA4, CYB561A3,
ACY3, ATP5F1D, ALKBH2, CSNK1G2, TBC1D10C, EYA3, BTBD2, ELL3, LOC100129034, ATF7, ANKRD44, TSC22D4, MAPK8IP3, KRTAP9-3, GPER1, CLPP, DUS2, NPVF, PPP6R1, CYFIP2, CD52, KYAT1, P2RX5, UBE2R2, CD37,
LOC100505622, HTR3A, PVRIG, STIM1, PIK3IP1, STAP1, MYO9B, LOC285847, CRLF3, GRAP, HMCES, CAB39L, DRC10, RNGTT, PPP3CC, KDM4B, SELENOO, DTX1, LSP1, NDUFA11, FAABTP, OR11A1, HLA-DQA1, INPP5B, SERPINA9,
TBKBP1, ZNF296, UBE2O, PIGN, H3C11, OGG1, LILRB1, EEPD1, ARHGEF7, TOX, ADPRHL1, R3HDM4, SHLD1, MED16, SYK, FXYD1, DRAM2, ACO2, CD72, PRKAG3, POLD4, CNR2, CERS4, DAPL1, ASB13,
PDE4A, KCNMB2, IGLV7-43, TESPA1, H4C13, PPM1K, GUCD1, MFHAS1, ZNF395, TPCN1, DNAI1, BEST4, ATP5MC2, SYVN1, PTAFR, AGAP2, LRBA, SIPA1, TRIM9, REL, SEL1L3, NDUFA13, RGCC, CNR1, PRDM10,
LRRC23, S100Z, KCNMB4, USP34, MAP2K1, LOC283693, ALDOC, DEPDC5, VAMP1, DENND5B, LSM7, GGA1, MIXL1, PLD4, OTULIN, CD79A, PDZRN4, PLCG2, SNHG29, KLHL6, IRAK4, OVOL3, TIPE1, STAT6, NDUFA7,
PRDM15, BTG2, RAD17, PTK2B, GM2A, CLEC4A, LOC100506379, STAC3, RBM38, ZNF831, HLA-DOA, DPEP2, CARM1, ABR, SHISAL2A, GRK6, IFI30, RMND5B, MCUB, MYL11, SNTA1, AFMID, RELL2, CIRBP, CRIP3,
RIPOR2, PMPCB, SNX29, ALKBH4, ATPAF2, H3C2, AFF2, SLC35D1, UCP2, LOC284632, RPL35A, PWRN2, BCL6, SIGLEC10, CAMLG, PFKM, ACAP1, METAP2, CPNE5, TRIM35, H2AC4, ALOX5AP, MADCAM1, COL19A1, RABGAP1L,
LIFR-AS1, CD74, ADCK2, SWSAP1, TMEM86B, AKAIN1, P2RY12, NCBP2, MTA3, LMNTD2, SPIB, FCRL3, ARHGEF37, FDFT1, CAPN14, CD180, ACRBP, MARCHF1, MZT2A, SLC6A16, KATNAL2, ITSN2, VAV1, SIRT6, MRPS27,
GOT2, ZNF763, PAK2, SLX4, SIT1, HASPIN, RBM6, KCNIP2, PMS2P1, CLEC16A, LOC100507480, DCUN1D2, NECAB3, CXCR5, ELMO1, PFDN5, ANKZF1, MXD4, TLE3, MARCHF9, TBC1D5, PARP1, AIP, NAPSB, CCDC167,
GNB3, SLC15A3, CARMIL2, IGKV1D-8, TNNI1, NT5C3A, C15orf62, NEK9, RFTN1, FCHO1, TFDP1, PYM1, ZNF589, DNASE1, CLK3, PPP2R3B, CSK, TFEB, MOB3A, SUFU, C19orf44, STAT5B, ACTR3B, SLC25A6, SMAP2,
IMP4, FBXO10, MS4A1, GDPD5, CCNG2, DDN, LOC100128993, USP2, RPL13, NDUFA12, MICAL3, SCGB1D1, ARHGEF18, TRANK1, BCL11A, BEND4, SMARCD1, PAN2, MAP3K7CL, RGS9, INPP5D, DLG2, PHLPP1, C2orf81, LIMD2,
FCRL2, RAB11FIP4, CRHBP, INO80C, THOP1, CUX1, LRRC37A5P, LY9, MAP2K2, TRIR, IGKV4-1, BICRAL, SHANK1, IFNLR1, ELP2, HDHD2, GNA13, PCBP2, TCL6, WDFY4, OSBPL10, SLC41A1, ZNF628, ALKBH7, C9orf43,
TIMELESS, RAD51B, RFX1, PIK3CG, REC114, LOC100289495, RASSF2, UNC119B, LOC100506258, H2BC14, H2AC16, SGTA, NOA1, RAVER1, SLC10A2, SUSD3, MAP4K4, HAGHL, RASAL3, TPI1, ARAP1, DANCR, SNRNP25, SSH2, TAS2R9,
HDHD5, MED25, DEFB123, USF2, SMARCC2, CDCA7L, PRPSAP2, FBXO41, TAMM41, ASB2, GALK1, BTK, IZUMO4, NFATC1, AKIRIN2, CD48, ZNF236, AKR7A2, FBXL14, TAF4B, PPP1R16B, SBF1, PPM1M, GPATCH2L, ZC3H10,
KBTBD8, RASA3, ZNF384, TROAP, SNAI3, SHMT2, TTC21A, MRPL4, E2F5, PSMG2, TMEM134, HCG27, BTNL9, SPACA1, MYPOP, MYO3B, UMODL1, EEF1A1, LINC03040, GLRA1, WDR27, PARP11, ZNF653, MKRN1, CNOT8,
ANKRD30BL, ESR2, ZNF786, MNMIP1, LINC00427, SPRYD7, FCRLB, ELP3, EML6, TTTY15, LOC100507391, NLRC4, PNKD, N4BP3, GAMT, IGLV4-60, LOC100505711, HDGFL2, LOC100133039, TCF3, PPIA, ZNF106, CHRNB4, MYBPC1, PEX5,
SOBP, LARGE1, UQCR11, LOC100507616, FCRLA, BPNT1, ORAI2, MYH11, AMZ2P1, CLDN23, DOK3, MGMT, COP1, NEMP1, DTNBP1, DAZAP1, MYRFL, ATAD3C, MARCHF8, ARHGAP45, EYA2, FCHSD1, RFXANK, FAM194C, LOC100130856,
KHDC1, ATP2A3, RGS13, TNK2, PLA2G6, TMEM272, MRPL16, PLEKHF2, LRRK1, TMEM213, COPS7B, CXXC1, KCTD7, H3C8, PDXP, LHPP, SENP5, TSPAN33, KDM6B, SMYD1, PTCH1, LOC339685, CLASP2, RNF208, SGSM3,
TAAR2, FMO1, FCRL1, EIF3G, MTA1, LINC02909, H1-5, PSD4, SLC2A5, PAX5, UBXN6, LIMK1, PPP2R5C, MZT1, CELA3A, GTF3A, VIPAS39, SIAH2, TRAPPC6A, SEPTIN9, STX7, BCKDHA, ATP6V1F, CFAP299, FBXO46,
H3-4, PRDM2, PAG1, FARP2, WFDC11, UBA52, MPEG1, LIMS2, RNF8, LOC100506470, TERF2, SMIM19, MIER2, SMAD2, NUDT7, ESPNL, DNMT1, ARHGAP25, MAPK12, TNFSF8, FGD2, FZR1, RTN4IP1, MS4A14, PTPRS,
TCP11L2, BFSP2, CACTIN, TRAF7, CD79B, YEATS2, HDAC1, IRF8, CALHM1, LOC339568, ZNF586, PIAS2, IKZF1, CCDC24, FLJ37035, MILR1, ST6GAL1, PKN1, BCL7A, CCDC88C, KIAA2013, OR8D1, LRRC32, MAP2K7, GTSE1-DT,
SLC30A3, LOC100507006, DCAF11, ZPBP2, TREH, NIN, MRO, APBB1IP, MIR210HG, ZNF428, BACH2, TESK2, CYP39A1, PRKCD, TUFM, RITA1, SF3A2, HLA-DMB, PLEKHJ1, REXO1, COX15, COQ10A, RASAL1, ZC3H11D, BICDL1,
CYB5R4, OGDH, POFUT4, PTTG2, TYK2, RMI2, PKHD1L1, ADGRB2, SMDT1, MPI, HCLS1, KRTAP17-1, MEN1, HTT, TADA3, TBX10, LOC100506098, GUCA1A, SREBF2, CAMK2D, SETDB2, RAB33A, PDE6H, PHB2, DENND4B,
KCNN3, SCN4A, NSG1, ATP2A1, POU2AF1, ABCA6, MRTFA, KLRG1, ASF1B, COL4A3, INTS10, TTTY5, SPATS2, RAB21, AICDA, LINC00324, GSX1, DNHD1, ARRDC2, PIP4K2A, MYG1, IMPDH2, PTPRCAP, RGS19, TIFA,
PPIL2, PPDPFL, SEC24B-AS1, WAS, GRHPR, PTPN9, NAP1L1, FOXO1, CDCA3, DCK, IRAG2, DGKD, UPF1, LOC646214, FSHB, NUDT1, LINC00471, RNF19B, TUBB3, SEMA4A, ZBTB3, ELAVL1, DEF8, SCN10A, KIAA0040,
NEK8, FHOD3, UPF3A, CDC42, ATG16L2, SCGB2B2, CCDC28B, PDE1B, CD86, YAF2, CAMK1, LSM14A, DNAJC14, ILF3, LILRA5, POLH, STK17B, LOC100128239, OR10A4, UBE2J1, PTTG1, SLC25A38, CIAO3, CBLN3, UIMC1,
TMEM18, ZNF837, ZDHHC18, OPRL1, DAZAP2, TACC3, STRBP, MCRS1, GPR160, JAML, GNB1L, ENPP3, HTR1A, ZC3H12D, ADH4, LOC644135, CNN2, ARHGEF1, TTC9, TMEM107, SOCS1, ECE2, NUP210, CELA2B, FRMPD3,
QTMAN, KLHL26, KRT37, TTLL13, NSMCE1, LOC100507468, IGLV3-19, LOC340357, NFATC3, STIMATE, LOC100507250, HSH2D, KICS2, PDAP1, BLOC1S6, BMF, RPL15, C1orf220, PTTG3P, PPM1G, PCED1B, PTPRC, CNTROB, UTY, ABCA7,
TPH1, E2F2, SNRPD1, CRACR2A, SYMPK, LCE2B, LOC283038, CCDC141, CCL24, RETREG2, HIGD2A, MRGPRX4, PIK3AP1, ARHGAP19, BPTF, LRCH4, PELI1, MPND, TXN2, SLC43A2, RALBP1, HAUS8, LOC284837, CIB3, BCL2L11,
SSBP4, AKNA, SWAP70, OSTM1-AS1, OPA1, CYTH4, ITPKB, DOT1L, MBD1, MGC16275, C22orf39, OCEL1, LRRC25, ZNF804A, LOC100506047, SFI1, ARL11, CLCN6, YBEY, ELL, TNIP2, SNRPA, ZBTB25, MND1, RASGRP3,
LPAR5, PXDNL, LOC100505474, SMIM14, LAPTM5, UBAC2, KCNK12, EML3, ACOT8, POLR2D, MRNIP, MYOM2, POLR2E, NADK, MROH2A, LCP1, TXLNB, LKAAEAR1, NT5M, FMNL1, ANKRD34A, HEMGN, LOC400958, FGD6, ESPL1,
TOP3B, INKA1, SCRN2, ICAM3, NCAPD2, PIF1, LAMTOR5, CDK13, CCDC159, FAM81A, H2BC13, KDM2B, DNAJB8, UBE2D2, LOC100505501, MIF4GD, CHI3L2, HIGD1B, ADAM3A, VPS39, DNAJC4, DOCK2, PDK1, AKAP8L, ABI1,
LOC653160

Low expression (304):
TFG, UBE2W, ARID4B, NAA35, GALNT11, MOV10, PIGY, EFR3A, VPS45, TARS1, SLC25A24, DPY19L4, CPOX, ARMCX5-GPRASP2, MIMS2, LOC100294362, B3GALNT2, TBC1D23, ANXA2, ESF1, NFE2L2, WDSUB1, LOC100128554, DNAJC1, LCLAT1,
FAN1, SYNJ1, HSP90B1, PIGK, XBP1, TMEM181, SELENOS, CD58, HEATR6, ADAM9, EOGT, REEP3, HBBP1, IFT56, POGLUT1, BCAP29, ANXA2P2, TINAG, KIF1B, TP53BP2, TEX2, ABI2, MOSPD1, CLIP1, TCEAL4,
UBE2D1, RNF11, MTMR2, TBCE, SLC22A11, VPS54, INPP4A, DYNLT1, COLEC12, GFPT1, SUB1, CREB3L2, PLSCR1, LRFN3, PCDHAC2, MPHOSPH10, TBC1D8, UBR3, TIMP4, YBX3, HOMER1, CRTC3, PCED1A, NAPEPLD, ETV6,
NMI, CASP7, SUGT1P1, NBEAL1, CHMP2B, S100A8, ZMYND11, WASL, RPN2, CHML, AQP11, GPATCH2, ZMAT2, RPS6KC1, USP32, CEP70, DPM1, VAMP3, IL6ST, FZD6, BMPR2, ARHGAP21, MINPP1, STK3, PGRMC1,
DYNC1LI2, PCCA, ARL13B, PTTG1IP, KIFAP3, ZFYVE16, ZMPSTE24, ATN1, ADSS2, NKIRAS1, MTSS2, CRYBG3, ATXN7L1, TET2, AHCTF1, NCKAP1, EFCAB13, MAP4K3, JUN, PERP, TMEM87A, SDAD1, ADGRA3, SCYL2, FNIP2,
ATXN3L, PNMA1, CLOCK, SCARB2, ATP9A, GOLGA2, IRF2BP2, TM2D3, AAR2, KIFBP, CD46, GK5, CPD, PRXL2C, GGPS1, THNSL1, DNAJC11, FOXF2, TLR8, SOCS6, PARP14, SEC61A1, ABHD5, TTC8, SYNJ2BP,
SCCPDH, WSB2, DOCK7, NENF, CHM, MPP3, ANKRD11, RAB11FIP5, OPTN, ODR4, CCR8, IGF2R, SMURF2, SLC30A7, CYFIP1, ENTPD6, TMEM184B, POMGNT2, TCEAL1, ATP6AP2, RAVER2, HSPB3, TFB2M, ITGAV, CLDN12,
GCA, LIMD1, GRIK1-AS2, STAT1, PLPP5, SLC35B1, TPR, PJA1, TCEAL8, CERS6, PCNX2, RARS1, NFKBIZ, PON2, EXD2, SPTBN1, HIPK2, MRTFB, FKTN, TGIF1, ZBTB11, NDFIP1, AGAP1, RAB15, TDRD7,
GSKIP, TRMT10C, RHOC, SH3RF1, CAPN2, UGDH, FNDC3B, NFIC, MID1IP1, MLKL, MOSMO, MTERF2, PHYH, AZI2, TMEM263, KCTD3, CD151, ACOX2, COPB1, PTPDC1, PPFIBP1, ZNF222, TTC38, RCN2, PPIL6,
PRDX4, LACTB2, GOLM1, TEX44, ACVR1, RAB10, THAP10, FCHO2, VPS26A, SLC38A2, ZNF780A, ZNF350, ZNF239, SOCS5, PIMREG, TPM1, ZBTB8A, TMEM39A, UNC50, ANXA13, SLC19A2, CRNDE, UBXN2A, ANO10, RER1,
PAM, BLVRA, DSTN, VPS37B, YES1, RBM43, SYNJ2, PGM3, DAG1, CA4, TRIM45, ST7, ERLEC1, CYP20A1, CEBPD, RIC8B, HYKK, BCL2L2, TSEN15, TMEM14C, SLC31A1, TMEM17, SLK, LYST, CTSD,
C1orf174, CASQ2, MED13L, TMTC3, ZNF629, CREB3L3, PTPN1, SCML1, NT5DC3, IL12B, LTV1, SLC11A2, DMXL2, PSMD12, TBC1D32, ZNF697, SLC37A3, DOLK, GPRASP1, UXS1, NEK7, AGPS, SEPTIN8, CDC42BPA, DMRTA1,
ARHGAP5, IL17RD, LGALS8, PARP12

Set: SUDHL4
cell line derived from haematopoietic_and_lymphoid_tissue (Cancer Cell Line Encyclopedia)
